Organism: Danio rerio
Source: FishEnrichr library GO Biological Process 2018
Set type: genes annotated to a Gene Ontology biological process

Genes (23):
- barx1 (BARX homeobox 1)
- dlx2a (distal-less homeobox 2a)
- dnmt3bb
- faf1 (Fas associated factor 1)
- fgf8a (fibroblast growth factor 8a)
- igfbp3 (insulin like growth factor binding protein 3)
- kctd15a (potassium channel tetramerization domain containing 15a)
- kctd15b (potassium channel tetramerization domain containing 15b)
- nkx2
- ntn1a (netrin 1a)
- pknox1
- prdm1a (PR domain containing 1a, with ZNF domain)
- rad21a (RAD21 cohesin complex component a)
- rarga (retinoic acid receptor gamma a)
- rerea (arginine-glutamic acid dipeptide (RE) repeats a)
- smad5 (SMAD family member 5)
- sparc (secreted protein, acidic, cysteine-rich (osteonectin))
- tbx1 (T-box transcription factor 1)
- tbx2a (T-box transcription factor 2a)
- twist1a (twist family bHLH transcription factor 1a)
- twist1b (twist family bHLH transcription factor 1b)
- wnt11 (wingless-type MMTV integration site family, member 11)
- wnt9a (wingless-type MMTV integration site family, member 9A)

Gene list: pharyngeal system development (GO:0060037)
